GO term: chiasma assembly
Species: Macaca mulatta
Database: Gene Ontology annotations
Description: The cell cycle process in which a connection between chromatids assembles, indicating where an exchange of homologous segments has taken place by the crossing-over of non-sister chromatids.
Identifier: GO:0051026
Parent terms: is a cellular component assembly; is a meiotic cell cycle process; part of homologous chromosome pairing at meiosis; part of reciprocal meiotic recombination
Aspect: biological process
Evidence codes: IBA biological aspect of ancestor; IEA electronic annotation

Genes annotated directly (3):
- MSH5 (mutS homolog 5): involved in, IBA
- RNF212B (ring finger protein 212B): involved in, IEA
- SYCP1 (synaptonemal complex protein 1): involved in, IBA
